Orofaciodigital syndrome 1
Homo sapiens, Enrichr library Rare Diseases GeneRIF Gene Lists

Set type: genes associated with a disease
Resource: https://www.ncbi.nlm.nih.gov/gene/about-generif

Genes (13):
CEP83, NEK1, TIMM8A, DDX59, OFD1, CEP120, TCTN1, CPLANE1, C2CD3, SCLT1, TMEM231, IFT38, TBC1D32
